PMC7300082-41598 2020 66556 MOESM11 ESM.xlsx-Supplementary Table 10-MYC MYC
Homo sapiens, Enrichr library Rummagene transcription factors

Study: PMC7300082
Set type: gene sets mined from supplementary tables of open-access papers
Resource: https://rummagene.com/

Genes (57):
- PSMA7 (proteasome 20S subunit alpha 7)
- ACOX2 (acyl-CoA oxidase 2)
- GMCL1 (germ cell-less 1, spermatogenesis associated)
- TIPARP (TCDD inducible poly(ADP-ribose) polymerase)
- RHOB (ras homolog family member B)
- IFNA13 (interferon alpha 13)
- CBX8 (chromobox 8)
- MMP3 (matrix metallopeptidase 3)
- CD36 (CD36 molecule (CD36 blood group))
- LEP (leptin)
- IFNA10 (interferon alpha 10)
- AK1 (adenylate kinase 1)
- GMCL2 (germ cell-less 2, spermatogenesis associated)
- STC2 (stanniocalcin 2)
- HRAS (HRas proto-oncogene, GTPase)
- SHC1 (SHC adaptor protein 1)
- SLC25A3 (solute carrier family 25 member 3)
- BID (BH3 interacting domain death agonist)
- NCOA4 (nuclear receptor coactivator 4)
- IFNA6 (interferon alpha 6)
- IFNA17 (interferon alpha 17)
- IGFBP1 (insulin like growth factor binding protein 1)
- KIF20B (kinesin family member 20B)
- COL11A1 (collagen type XI alpha 1 chain)
- GPR18 (G protein-coupled receptor 18)
- DOCK9 (dedicator of cytokinesis 9)
- HSPB2 (heat shock protein family B (small) member 2)
- STAB1 (stabilin 1)
- COL8A2 (collagen type VIII alpha 2 chain)
- CASP8 (caspase 8)
- IFNA8 (interferon alpha 8)
- IFNA7 (interferon alpha 7)
- HYCC2 (hyccin PI4KA lipid kinase complex subunit 2)
- ABCA1 (ATP binding cassette subfamily A member 1)
- IFNA4 (interferon alpha 4)
- VCAN (versican)
- CD40LG (CD40 ligand)
- NOD1 (nucleotide binding oligomerization domain containing 1)
- IFNA2 (interferon alpha 2)
- IFNA21 (interferon alpha 21)
- NHERF1 (NHERF family PDZ scaffold protein 1)
- GOT1L1 (glutamic-oxaloacetic transaminase 1 like 1)
- IFNA14 (interferon alpha 14)
- IFNA5 (interferon alpha 5)
- CDCA3 (cell division cycle associated 3)
- IL17RB (interleukin 17 receptor B)
- HSD11B2 (hydroxysteroid 11-beta dehydrogenase 2)
- ALDH3A1 (aldehyde dehydrogenase 3 family member A1)
- ABCB6 (ATP binding cassette subfamily B member 6 (LAN blood group))
- PPP1R3A (protein phosphatase 1 regulatory subunit 3A)
- PTH (parathyroid hormone)
- SNAP23 (synaptosome associated protein 23)
- MMP2 (matrix metallopeptidase 2)
- SOS1 (SOS Ras/Rac guanine nucleotide exchange factor 1)
- IFNA16 (interferon alpha 16)
- ABCA4 (ATP binding cassette subfamily A member 4)
- IFNA1 (interferon alpha 1)
